# glutaminyl-tRNA aminoacylation

Organism: Macaca mulatta
Source: Gene Ontology annotations
Aspect: biological process
Evidence codes: IEA electronic annotation

The process of coupling glutamine to glutaminyl-tRNA, catalyzed by glutaminyl-tRNA synthetase. The glutaminyl-tRNA synthetase is a class-I synthetase. The activated amino acid is transferred to the 2'-OH group of a glutamine-accetping tRNA. The 2'-O-aminoacyl-tRNA will ultimately migrate to the 3' position via transesterification.

Genes annotated directly (2):
- LARS1 (leucyl-tRNA synthetase 1): involved in, IEA
- QARS1 (glutaminyl-tRNA synthetase 1): involved in, IEA

Identifier: GO:0006425
Parent terms: is a tRNA aminoacylation for protein translation
